Organism: Homo sapiens
Source: Harmonizome dataset Pathway Commons Protein-Protein Interactions
Set type: interacting protein
Association: protein-protein associations from low-throughput or high-throughput protein-protein interaction data
Measurement: association by data aggregation

Genes (18):
MUC1, MUC12, MUC13, MUC15, MUC16, MUC17, MUC19, MUC2, MUC20, MUC21, MUC3A, MUC3B, MUC4, MUC5AC, MUC5B, MUC6, MUC7, MUCL1

Set: GALNT10
polypeptide N-acetylgalactosaminyltransferase 10. This gene encodes a member of the GalNAc polypeptide N-acetylgalactosaminyltransferases. These enzymes catalyze the first step in the synthesis of mucin-type oligosaccharides. These proteins transfer GalNAc from UDP-GalNAc to either serine or threonine residues of polypeptide acceptors. The protein encoded by this locus may have increased catalytic activity toward glycosylated peptides compared to activity toward non-glycosylated peptides.[provided by RefSeq, Apr 2010] (NCBI Entrez Gene Database, 55568)
Link: http://www.ncbi.nlm.nih.gov/gene/55568
